Set: primary amenorrhea
Species: Homo sapiens
Database: Harmonizome dataset HPO Gene-Disease Associations
Link: http://compbio.charite.de/hpoweb/showterm?id=HP:0000786
Set type: phenotype
Association: gene-phenotype associations by mapping disease genes to disease phenotypes
Measurement: association by data aggregation

Genes (59):
ANOS1 AR BMP15 BMPR1B CHD7 CLPP CTDP1 CYP17A1 CYP19A1 DHH DUSP6 ESR1 FEZF1 FGF17 FGF8 FGFR1 FLRT3 FSHB FSHR GNRHR HARS2 HDAC8 HESX1 HS6ST1 HSD17B4
IL17RD ITGA8 KISS1R LARS2 LHX4 NDN NIN NIPBL NR5A1 NSMF PAX2 PCSK1 POF1B POLG PPARG PPP1R3A PROK2 PROKR2 PSMC3IP RAD21 RET SEMA3A SMC1A SMC3 SNRPN
SOX10 SPRY4 SRY STAG3 TAC3 TACR3 TRMT10A WDR11 WT1
